Organism: Homo sapiens
Source: Enrichr library PFOCR Pathways 2023
Set type: genes read from a pathway figure of a published paper
Resource: https://pfocr.wikipathways.org/

Genes (11):
FGF23, FGF4, GRB2, MTOR, FRS2, FGF6, PLP2, FGF3, FGF19, GAB1, FGF15

Gene set: PMC6528487 F1
Study: PMC6528487
